# mesophyll

Organism: Homo sapiens
Source: Harmonizome dataset TISSUES Text-mining Tissue Protein Expression Evidence Scores
Set type: tissue
Association: protein-tissue associations from automated text-mining of biomedical literature
Measurement: association by text-mining

The photosynthetic parenchyma between the epidermal layers of a foliage leaf. (BRENDA Tissue and Enzyme Source Ontology, BTO_0000858)

Genes (221):
PCK2, PCK1, GLDC, GUSB, MDH1, MDH2, ME1, HAO2, HAO1, ME2, GPR152, FBP1, ME3, PAPSS1, GLUL, GLYCTK, MGAM, DECR1, SPX, DNAH8, POC1A, CAT, PGP, BTF3, SLC25A16,
PFDN2, SPEG, GSR, ALLC, GNL1, ATP11A, GSX1, CDK5R1, ACACB, FH, PTGDR, SOD2, ADGRE1, BZW1, CTSA, ATG10, MVB12A, TRMT1, CBY1, CTU2, YJU2B, SHMT2, INVS, PPP3R2, PGD,
GSX2, ENTPD4, ROM1, ACACA, GAPDH, PSAT1, TRIM46, ATP5MC2, ATP5MC1, COG8, TPCN2, FDXR, TMBIM6, SLC25A3, UBE2D4, ATP5MC3, SHMT1, UBE2E1, UBE2T, FBP2, ENDOU, NETO2, LIM2, PPA1, IDH2,
CALM1, UBE2E3, SNRK, ZBTB25, SEC24B, ELK3, TXN, SLC25A20, SLC10A3, STPG1, CIAPIN1, EIF3E, CELA2A, TPI1, GPI, PGAM2, SLC30A1, ACP3, RORA, ARF5, PGAM1, SLK, PAPSS2, LINS1, UGP2,
ADH1A, BPGM, ORM2, UBE2G2, DMRTA1, CYP26A1, RPS16, DNAJC6, UBE2L3, OSTM1, CALM2, CALM3, SLC30A5, TOM1, GOT1L1, SPOCK1, PGM2, ZFYVE1, NPTXR, ACAA2, RPE, DNA2, UBE2A, PYGB, PYGL,
INF2, ATN1, PYGM, LEMD3, HLA-F, HCG4P11, UBE2I, SIAE, PGK1, RPL29, GLRA2, FOXRED1, CAD, H4C6, H4C15, H4C5, H4C8, H4C9, H4C12, H4C4, H4C1, H4C11, H4C2, H4C3, H4C14,
H4C13, H4C16, GAPDHS, GOT2, PRODH, CUTA, CA5A, ALDH18A1, ATP12A, ATP4A, UBE2C, GOT1, GGN, HIP1, PNMA2, CFHR1, MNX1, KDELR1, KLHL27, MYB, PCBD1, BEAN1, TRHDE, SNN, G6PD,
LSM4, FKBP2, NALF2, SCRT1, NTSR1, TNP2, RPIA, COPS2, AMT, HNMT, GLUD2, DKKL1, MRPS7, COL18A1, UBE2N, GSS, SPTBN1, SRM, PPCS, UBE2D2, FAU, ERF, ENO1, VKORC1, TSPO,
LOX, MRS2, ACAA1, ATP5PO, PPIB, MEOX2, CA5B, NDUFA1, BAK1, GLUD1, HOPX, RDH11, CSN1S1, NADK, EIF5A, ROS1, SIL1, DSE, ATP6V0A1, MPG, EXTL3
